Organism: Mus musculus
Source: Gene Ontology annotations
Aspect: molecular function
Evidence codes: IMP mutant phenotype

Genes annotated directly (1):
- Fads1: enables, IMP (part of fatty acid biosynthetic process) PMID:22534642

GO term: omega-6 fatty acid desaturase activity
Catalysis of the introduction of an omega-6 double bond into the fatty acid hydrocarbon chain.
Identifier: GO:0045485
Parent terms: is a oxidoreductase activity, acting on paired donors, with incorporation or reduction of molecular oxygen
